Layer 5 Glutamatergic Neuron, Intratelencephalon-Projecting 1 CL0000679
Homo sapiens, Enrichr library Azimuth Cell Types 2021

Set type: marker genes of a cell type
Resource: https://azimuth.hubmapconsortium.org/

Genes (10):
- RORB (RAR related orphan receptor B)
- TRHDE (thyrotropin releasing hormone degrading enzyme)
- TMEM196 (transmembrane protein 196)
- DCC (DCC netrin 1 receptor)
- POU6F2 (POU class 6 homeobox 2)
- ALCAM (activated leukocyte cell adhesion molecule)
- SEMA6D (semaphorin 6D)
- PLCH1 (phospholipase C eta 1)
- CUX1 (cut like homeobox 1)
- RMST (rhabdomyosarcoma 2 associated transcript)
